Set: tgif1
Organism: Homo sapiens
Source: Harmonizome dataset GeneRIF Biological Term Annotations
Set type: biological term
Association: gene-biological term associations from literature-supported statements describing functions of genes
Measurement: association by literature curation
TGFB-induced factor homeobox 1. The protein encoded by this gene is a member of the three-amino acid loop extension (TALE) superclass of atypical homeodomains. TALE homeobox proteins are highly conserved transcription regulators. This particular homeodomain binds to a previously characterized retinoid X receptor responsive element from the cellular retinol-binding protein II promoter. In addition to its role in inhibiting 9-cis-retinoic acid-dependent RXR alpha transcription activation of the retinoic acid responsive element, the protein is an active transcriptional co-repressor of SMAD2 and may participate in the transmission of nuclear signals during development and in the adult. Mutations in this gene are associated with holoprosencephaly type 4, which is a structural anomaly of the brain. Alternative splicing has been observed at this locus and multiple splice variants encoding distinct isoforms are described. [provided by RefSeq, Jul 2013] (NCBI Entrez Gene Database, 7050)

Genes (5):
- FBXW7 (F-box and WD repeat domain containing 7)
- SOAT2 (sterol O-acyltransferase 2)
- TGFB1 (transforming growth factor beta 1)
- TGIF1 (TGFB induced factor homeobox 1)
- TNF (tumor necrosis factor)
